microRNA set: regulation of gene expression by genomic imprinting (GO:0006349)
Species: Mus musculus
Database: miEAA, GO Annotations indirect mature

microRNAs (56):
- mmu-miR-106a-5p
- mmu-miR-1192
- mmu-miR-124-3p
- mmu-miR-132-3p
- mmu-miR-136-5p
- mmu-miR-143-3p
- mmu-miR-143-5p
- mmu-miR-149-5p
- mmu-miR-155-5p
- mmu-miR-17-5p
- mmu-miR-181a-5p
- mmu-miR-19b-3p
- mmu-miR-205-5p
- mmu-miR-20b-5p
- mmu-miR-22-3p
- mmu-miR-223-3p
- mmu-miR-290a-3p
- mmu-miR-29a-3p
- mmu-miR-29b-3p
- mmu-miR-3074-1-3p
- mmu-miR-30e-5p
- mmu-miR-3108-5p
- mmu-miR-323-3p
- mmu-miR-324-3p
- mmu-miR-329-3p
- mmu-miR-340-5p
- mmu-miR-344-3p
- mmu-miR-3470a
- mmu-miR-34a-5p
- mmu-miR-34b-5p
- mmu-miR-3572-3p
- mmu-miR-361-5p
- mmu-miR-362-3p
- mmu-miR-362-5p
- mmu-miR-370-3p
- mmu-miR-377-3p
- mmu-miR-434-3p
- mmu-miR-466f-3p
- mmu-miR-466l-3p
- mmu-miR-466m-3p
- mmu-miR-466o-3p
- mmu-miR-466q
- mmu-miR-467f
- mmu-miR-495-3p
- mmu-miR-511-5p
- mmu-miR-532-5p
- mmu-miR-541-5p
- mmu-miR-546
- mmu-miR-664-3p
- mmu-miR-669c-3p
- mmu-miR-669f-3p
- mmu-miR-709
- mmu-miR-758-3p
- mmu-miR-759
- mmu-miR-7b-5p
- mmu-miR-9-5p
